Organism: Homo sapiens
Source: ChEA3 tissue library, innate immunity
Content: genes co-expressed with the factor in samples of this tissue

Co-expressed genes (300):
MAP2K3, TEX10, RABGEF1, RP11-465B22.3, MMP19, IER3, SPACA7, CLDN14, SLCO4A1, TNIP2, CCL3, NFKBIB, INSIG1, MOB2, BANP, NANS, ICAM4, SPHK1, TTC4, SMIM3, GTF2B, AC055733.1, TPTE2P6, CYCSP27, RP11-493E3.1,
CSF2, ETS2, PHLDA2, SEPTIN12, CXCL2, RP11-104C4.6, RPL30P7, OR10G3, ATP6V1G1P6, EHD1, AC096775.2, RP11-133L14.2, AC012066.1, RP11-51L5.3, CTD-2301A4.1, RP13-483F6.2, AC092638.2, AC092106.2, CYCSP48, SPAG11B, RP11-758G22.1, CYCSP1, RASL11A, RP1-138B7.4, DYRK3,
RP1-128O3.5, OR6M1, C2orf76, RP1-19N1.1, KMO, AC093698.1, METTL24, CYCSP38, RP11-497J7.2, C8orf76, TXNL1P1, RP1-72A23.3, FCF1P5, ADIPOR1P2, RP11-422P24.9, ATF7IP2, GPR142, RPL34P1, MNMIP1, ARF4P4, RP11-613G13.1, MTND4LP5, TRMT5, RP11-118D22.3, SAP30BP,
SMS, CH17-39B16.2, RP11-404K5.1, PGPEP1L, RP1-152L7.9, ACTN2, THG1L, RP11-697E2.9, LY6K, ZFYVE28, RP5-890O15.3, COX6B1P1, RAP1BP3, HLX, SLC25A33, BTBD19, MAFK, AC006014.8, RPS4XP15, RP11-509P12.1, RP11-804H8.5, PKMP3, PGAM1P12, AMPD3, ANKLE2,
RPL31P7, ZSCAN5DP, ICAM1, YTHDF2, PNP, RP11-291L19.1, EMD, DAZAP2P1, RPL29P12, RPL35P4, RP3-406A7.3, AC114776.1, USE1, ALOX15P2, SERPINB2, PPP3CC, RPL22P11, STX4, TMEM234, ANKRD65, ILKAP, NPM1P41, PBX4, RP11-264F23.1, ZGPAT,
SBK3, RP11-696L21.2, PRKAG2, BNIP3P37, AC013439.4, RP11-366L18.1, CFAP99, RPS2P52, SRP19, RP1-95L4.3, TNFAIP8, ZFAND2A, DVL1, PPIAP25, SLC25A34, GADD45B, F3, AC005255.3, DNTTIP2, COQ10B, RRAD, C11orf91, RP11-490K7.4, XIRP1, CCNJP2,
HAUS8, ANKRD37, FOSL1, GCKR, RP11-456P18.2, GMEB2, DUXAP7, SMIM12, AC114755.4, WI2-1896O14.1, FAM133CP, TJP2, FTCD, CCL3L3, ZCWPW1, PPIAP30, TPRA1, SCNN1D, SPMIP3, ELOC, PBDC1, TRIP10, KIRREL2, ADORA2A, UBBP3,
PLK3, SMTN, SCAF4, TBC1D7, LIN37, FKRP, PIM3, GPR3, SNX9, EIF1B, HGS, GPRC5A, MAD2L1BP, AC005154.8, PRXL2C, AC010878.3, ADAT3, METTL1, TNFRSF1B, ELL, METTL22, PLAUR, SERPINB11, CHMP4B, ABC13-47656900H15.1,
UFD1, TICAM1, ACER1, RIOX1, GIPR, TMEM217, RPS4XP16, TMEM233, UPP1, MED10, METRNL, CLDN9, DPH1, QPCTL, ZNF799, ELL2, AP5Z1, CHST7, IL36RN, ARSL, MEF2B, PPP2R2D, EIF1, NFKBIA, GADD45G,
AC104076.2, NINJ1, PPIAP29, RP11-153M7.3, RPS2P32, INO80C, NIPAL4, AK6, ZNF267, RP11-43D4.2, PIM1, DRC12, DOC2A, RP11-274B18.3, SDC4, HNRNPA1P11, LYRM4, CCL4, POMZP3, RBM22, MTND6P18, WTAP, IAH1, TMCO2, COX10,
CTC-448F2.3, SBSN, SERPINB8, BCAR3, KLHL21, DUSP21, CEBPB, CD99P1, TRIM50, SCN1B, FAM107B, AC013461.1, AC005488.11, LRRC41, RPLP0P2, RP11-678D18.1, YRDC, RP11-165H4.2, AP4S1, ELMO3, ADRM1, PDGFB, EPOP, HSPE1P10, COA8,
XPNPEP2, ARL8B, SOCS3, RP11-402P6.15, RP11-111F16.2, MSANTD3, RNF2, INTS5, AC105339.1, SFTPB, ARID5A, BAG1, CTD-2267D19.4, CCDC9, FBXL12, COXFA4L3, FNIP2, SMOX, ADA, ZFP92, LLPH, LRRC8E, CTC-539A10.7, UBE2J2, RHBDD3

Transcription factor: ZSCAN5A (zinc finger and SCAN domain containing 5A)
